Organism: Schizosaccharomyces pombe
Source: Gene Ontology annotations
Aspect: biological process
Evidence codes: IBA biological aspect of ancestor; IDA direct assay; IEA electronic annotation; IMP mutant phenotype; ISO sequence orthology; NAS non-traceable author statement

Genes annotated directly (6):
- ctu1 (cytosolic thiouridylase subunit Ctu1): involved in, IMP PMID:18391219; NAS PMID:18391219; IBA
- urm1 (ubiquitin-like protein modifier Urm1): involved in, ISO
- ctu2 (cytosolic thiouridylase subunit Ctu2): involved in, IDA PMID:18391219; NAS PMID:18391219; IBA
- uba42 (thiosulfate sulfurtransferase): involved in, IEA; IBA
- nfs1 (cysteine desulfurase Nfs1): involved in, IDA PMID:18391219
- tum1 (thiosulfate sulfurtransferase Tum1): involved in, IBA

Complexes and other annotated entities (1):
- Cytosolic tRNA wobble base thiouridylase complex: involved in, NAS PMID:18391219

Further genes annotated to more specific terms (1):
- slm3 (tRNA (5-methylaminomethyl-2-thiouridylate)-methyltransferase)

GO term: tRNA wobble position uridine thiolation
The process in which a uridine residue at position 34 in the anticodon of a tRNA is post-transcriptionally thiolated at the C2 position. This process involves transfer of a sulfur from L-cysteine to position C2 by several steps.
Identifier: GO:0002143
Synonyms: tRNA wobble uridine thiolation; wobble position s2U biosynthesis
Parent terms: is a tRNA wobble uridine modification; is a tRNA thio-modification
Child terms with annotated genes: mitochondrial tRNA wobble position uridine thiolation (2)
